# Acute zonal occult outer retinopathy

Organism: Homo sapiens
Source: Enrichr library Rare Diseases AutoRIF ARCHS4 Predictions
Set type: genes associated with a disease
Resource: https://amp.pharm.mssm.edu/geneshot/

Genes (200):
ELF4, MLEC, SCAF1, U2AF2, SUPT6H, DHX37, MYO1C, CIC, SRCAP, SYMPK, EPS8L2, ANPEP, MICALL2, APH1A, PCNX3, DVL3, CAPN15, RPTOR, SP1, FOSL2, MYBBP1A, INCENP, CCAR2, IRAK1, TRAF7,
KLF16, MCL1, SLC4A2, CNOT1, INF2, NPLOC4, ZDHHC5, BLTP2, PICALM, CNOT12, AP3D1, KDM2A, ZNF865, FURIN, EIF3B, GALNT2, HCFC1, SEPTIN9, SRRM2, NFE2L1, UPF1, RAD23B, BCAR1, ABCC1, DOT1L,
HYOU1, ERGIC1, NOP9, ZNF598, HDLBP, FAM120A, PES1, LARP1, PTBP1, CANT1, TMEM63B, PABPC4, SF1, SEC61A1, RPS6KA4, UBR4, WDR1, MEF2D, CAPNS1, FLNA, AKT1S1, SCRIB, ARHGEF16, PBX2, HUWE1,
MAFK, HIRA, KHNYN, ZC3H7B, ZNF592, MFN2, LMNB2, NUCB1, MAPKAPK2, TGOLN2, CALR, RAB35, SMG5, LONP1, ECE1, LRP5, CDC42BPB, FLII, PRKCSH, SBNO2, PLXNB2, BAG6, SURF4, INPPL1, CHERP,
GAK, NCOR2, HNRNPL, P4HB, TLN1, LASP1, GCN1, REPIN1, MOGS, MYO9B, TRIO, NIBAN2, HNRNPUL1, PHRF1, PRPF8, ANKRD52, CLASRP, UBE3C, KMT2B, KIAA2013, TMEM259, VARS1, ERF, ZFP91, MYH9,
CENPB, LENG8, FLNB, TBC1D9B, CPSF7, EIF4G1, CLUH, KIF1C, ABL1, GANAB, KHSRP, POM121, ARHGEF2, CNOT3, FHOD1, ISY1-RAB43, LRRC59, ITPR3, TM9SF3, PKD1P1, GTF3C1, MINK1, REXO1, EHBP1L1, RRBP1,
TRRAP, PIEZO1, PLCB3, SDF4, HDGF, DLST, ESRRA, TAOK2, RP11-958N24.1, NACC1, TAF15, AKT1, NUMA1, ATP2A2, ACTN1, CHMP4B, SLC12A4, SLC7A1, EEF2, GATAD2A, MGAT4B, ACIN1, TNRC18, PPP6R1, ESYT2,
ANAPC2, ATAD3A, CHPF2, NDST1, CDHR5, SENP3, PRPF19, ETS2, TRIM28, GNA11, SEC16A, KDM5C, ACTN4, INTS1, SART1, SLC39A7, FBRS, DNM2, CARM1, ATXN2L, PRRC2A, CPSF1, STRN4, MAFG, SZRD1
